# Tandem pore domain halothane-inhibited K+ channel (THIK)

Organism: Rattus norvegicus
Source: Reactome, Enrichment Map gene sets
Note: members projected from human orthologs

Genes (1):
- Kcnk13 (potassium two pore domain channel subfamily K member 13)

Identifier: R-RNO-1299287.1
